# ZBTB24 (zinc finger and BTB domain containing 24)

Organism: Homo sapiens
Source: ChEA3 tissue library, endocrine glands
Content: genes co-expressed with the factor in samples of this tissue

Co-expressed genes (300):
CRNKL1 MRPS35 VHL RTL6 RP11-542C16.2 SNX6 NRDC ESS2 RP11-15J10.8 TRIM31 RP11-58K22.2 GPSM2 MYBBP1A GPX1P2 GHITM RPE MASP2 RP11-378G13.2 RNFT1 UGT8 RP1-217P22.2 SP3 USP29 SFXN3 RPL5P8
SLC25A13 AC011530.4 LIMD2 CHEK1 SFR1 UBAP1L SMC6 RP11-104C4.6 RBMXP2 CTD-2290C23.1 BMS1P17 LGALS9C RP11-669B18.1 CAPRIN1 TIMD4 RP11-157L3.11 GLYAT MTX3 RPS11P1 OR1N2 CSTL1 RP11-428O23.1 CH17-8C20.4 SUMO2P3 HNRNPUP1
TARS1 RP11-718B12.1 SPAG11B WDR81 RP11-87C12.2 PTPN5 AC011380.8 RNF222 NCOA5 GGNBP2 MRPS27 BRMS1 RP11-216N14.7 MALSU1 C11orf24 GPR75-ASB3 DCDC1 GPR141 AC002543.2 RP11-613M10.9 CCDC137 KPNA1 WAPL MARS2 FOXO6
CHRDL2 PHB1P9 WDR4 RP4-728D4.3 CDK15 LACTB FABP3 CYP2U1 SPATA2P1 PITPNB AC092610.12 RP11-19G24.1 PSKH1 NPM1P27 SPAG16 AFG1L GEN1 ANXA2P2 TMEM64 ABT1P1 RBSN CHCHD2P9 TCF21 FXR2 TATDN2P2
CTD-2331H12.8 TMEM35A C5orf22 RP11-329J18.4 AC087163.2 CTD-2568A17.1 IFI27 UBR7 MTCO1P1 RPSAP36 NOS2 CNOT6 CRTAM DNAJC25-GNG10 NLRP3 RBM17P4 OLA1 CTD-2060C23.1 SPART AC009299.4 RGSL1 RP4-673D20.6 CTRL RP11-365O16.5 CAPN15
MAGEA6 CHIAP2 PLSCR1 SREK1IP1 EXD1 AC067945.3 RP11-487I5.4 RP11-485M7.1 CDNF TMEM256-PLSCR3 RP11-562I5.2 RBFA HNRNPA1P37 AC096775.2 DTNBP1 RP11-484L7.2 MAN2B2 ZNF790 ATP5F1AP2 OR7A5 RP11-438N5.2 AC068657.2 RPL22P19 DUX4L9 TGIF1P1
NYAP2 RNF208 WDR43 AC004158.1 CCDC74BP1 FBXO16 LGALS9 SNRPB2 CCDC54 TIPIN RP11-397G5.2 RPL7P11 KCNC4 RP5-1065J22.2 THUMPD3P1 MRPL42P4 MIER3 TEDC1 PRDM13 RPS15AP9 RP11-536C10.3 EPPIN HMGN1P10 RALGPS2 CPSF2
GNB4 CPLX4 TRIM51HP RP11-539G18.1 FAM197Y6 WBP11P1 STAM2 CYCSP11 RP11-30K9.7 RP11-24C14.1 AC006483.5 RPL15P2 DBR1 RP11-51L5.3 RP11-185N2.1 CGAS DUX4L29 RPL23P4 RPL7AP23 PARVB SETP7 RP4-580O19.2 UTS2 TUBAP4 RPS20P32
ZNF574 MED15 AMER3 C1QBPP1 NAP1L6P RPS16P8 LRRN4 FBXO24 RP4-738P11.3 RP11-474D14.2 OR5B1P DUX4L28 RP3-378P9.2 PSMD12P1 FHOD3 NAF1 HMGN1P11 RP11-402G3.4 PNLIPP1 LSM3P4 PHB1P21 CCT6P4 DHX8 HEPHL1 FBXW9
APAF1 NDP RPS15AP24 CTAGE10P TAF10 LRRC7 EIF2S2P5 CTB-75G16.1 DOT1L IGFL4 BLM CDC42P6 CLEC3A CNOT1 BTBD7 TOPBP1 RP11-599J14.2 GIPR ADCY2 BTF3P10 MEAF6 RP11-33E24.3 RFLNB HNRNPA1P32 ACTR3B
NIPAL2 RP11-579O24.1 MRPS21P1 HNRNPA1P36 HSP90B2P SEM1 HNRNPA1P72 AP1AR KMT5B RP11-112N19.1 GRAMD1A RP11-237P21.1 RP11-531F16.3 ANXA2P1 DHX36 PRMT7 PRF1 RP11-77O7.1 RP11-156F23.2 YWHAEP1 GSDMC TMEM65 ANKRD27 USP46 DYNC1I2P1
PGPEP1L SETD6 STRC RP11-815N9.2 TTC1 TBCB AP000568.2 RPL7AP2 PABPC1P3 CTC-273B12.7 ZBED4 ZNF449 RLIG1 HNRNPA1P11 RPL37P2 PAPOLA TSR1 GAS2L1P2 KDM4D ATP5PBP7 RAC1P4 TGM5 UQCRC2 CTD-2312P21.1 PRKDC
